leukocyte disease
Saccharomyces cerevisiae S288C, Alliance of Genome Resources disease annotations

A hematopoietic system disease that is located in white blood cells.

Identifier: DOID:9500
Synonyms: leukocyte disorder; leukocyte disorders
Parent terms: is a hematopoietic system disease
Child terms with annotated genes: phagocyte bactericidal dysfunction (6); leukopenia (31); leukocyte adhesion deficiency (1); B-cell lymphoma (40); infectious mononucleosis (2); Leukocytosis (2); Eosinophilia (3); Pelger-Huet anomaly (1)
Evidence codes: IEA electronic annotation

Associated genes (2):
- FIP1 (cleavage polyadenylation factor subunit FIP1): implicated via orthology, IEA based on FIP1L1 (Hsa)
- STE6 (ATP-binding cassette a-factor transporter STE6): marker via orthology, IEA based on ABCB1 (Hsa)

Further genes annotated to more specific terms (75):
- CBF5 (pseudouridine synthase CBF5)
- VMA21 (Vma21p)
- ERG24 (delta(14)-sterol reductase)
- HSP104 (chaperone ATPase HSP104)
- YPR1 (trifunctional aldehyde reductase/carbonyl reductase (NADPH)/glucose 1-dehydrogenase (NADP(+)) YPR1)
- GTR2 (Gtr2p)
- SRP54 (RNA-binding signal recognition particle subunit SRP54)
- RAD26 (DNA-dependent ATPase RAD26)
- SEC61 (translocon subunit SEC61)
- MHT1 (S-adenosylmethionine-homocysteine S-methyltransferase MHT1)
- GRE3 (trifunctional aldehyde reductase/xylose reductase/glucose 1-dehydrogenase (NADP(+)))
- OST6 (dolichyl-diphosphooligosaccharide--protein glycotransferase)
- VRP1 (Vrp1p)
- BPH1 (Bph1p)
- YJR096W (aldo-keto reductase superfamily protein)
- BEM1 (phosphatidylinositol-3-phosphate-binding protein BEM1)
- ADP1 (putative ATP-dependent permease ADP1)
- DIS3 (exosome catalytic subunit DIS3)
- RRP4 (exosome non-catalytic core subunit RRP4)
- VPS45 (Vps45p)
- RAD10 (DNA repair protein RAD10)
- FRE7 (putative ferric-chelate reductase)
- POL3 (DNA-directed DNA polymerase delta POL3)
- LTE1 (mitotic regulator LTE1)
- GCY1 (glycerol 2-dehydrogenase (NADP(+)) GCY1)
- GZF3 (Gzf3p)
- GLK1 (glucokinase)
- DBF4 (protein serine/threonine kinase activating protein DBF4)
- SRP68 (signal recognition particle subunit SRP68)
- FRE5 (putative ferric-chelate reductase)
- OST3 (dolichyl-diphosphooligosaccharide--protein glycotransferase OST3)
- HAM1 (nucleoside triphosphate pyrophosphohydrolase HAM1)
- MET13 (methylenetetrahydrofolate reductase (NAD(P)H) MET13)
- MRL1 (Mrl1p)
- SOD2 (superoxide dismutase SOD2)
- PUP1 (proteasome core particle subunit beta 2)
- SSH1 (Ssh1p)
- USB1 (phosphoric diester hydrolase)
- BDF2 (Bdf2p)
- HXK1 (hexokinase 1)
- ADK1 (adenylate kinase ADK1)
- RAD57 (putative DNA-dependent ATPase RAD57)
- RET3 (coatomer subunit zeta)
- EST2 (telomerase reverse transcriptase)
- GTT2 (glutathione transferase GTT2)
- NUP2 (nucleoporin NUP2)
- BIG1 (Big1p)
- FRE8 (putative ferric-chelate reductase)
- APL6 (AP-3 complex subunit beta)
- HXK2 (hexokinase 2)
- MSN5 (karyopherin MSN5)
- DNL4 (DNA ligase (ATP) DNL4)
- VPS70 (putative zinc metalloprotease)
- YKU80 (ATP-dependent DNA helicase YKU80)
- ARC40 (Arc40p)
- LAS17 (actin-binding protein LAS17)
- FRE1 (ferric/cupric-chelate reductase)
- TRE2 (putative zinc metalloprotease)
- AIP1 (Aip1p)
- YCF1 (ATP-binding cassette glutathione S-conjugate transporter YCF1)
- EMI2 (putative glucokinase)
- BAS1 (Bas1p)
- TSC10 (3-dehydrosphinganine reductase)
- VMA2 (H(+)-transporting V1 sector ATPase subunit B)
- CTS2 (putative chitinase)
- LHS1 (Hsp70 family chaperone LHS1)
- MET12 (methylenetetrahydrofolate reductase (NAD(P)H) MET12)
- CDC21 (thymidylate synthase)
- RAD3 (TFIIH/NER complex ATP-dependent 5'-3' DNA helicase subunit RAD3)
- BDF1 (chromatin-binding protein BDF1)
- AIM14 (putative metalloreductase)
- HSP78 (chaperone ATPase HSP78)
- GLT1 (glutamate synthase (NADH))
- GAT1 (Gat1p)
- NGK1 (hexokinase)
